TBX5 (T-box transcription factor 5)
Homo sapiens, ChEA3 tissue library, lung

Content: genes co-expressed with the factor in samples of this tissue

Co-expressed genes (300):
TCF21, TBX2, FBLN5, DDR2, ADGRA2, PCDHGC3, ZCCHC24, LAMA4, PRICKLE2, EDNRA, PRKG1, RUNX1T1, KANK2, FBXL7, PCDHGB7, TBX3, SCN7A, PARVA, MYLK, NES, RASL12, ADD1, SEMA6D, FZD1, ARHGEF17,
FAM162B, LHFPL6, C1QTNF7, ARHGEF40, CNRIP1, PDGFRA, LRCH2, DENND2A, RBMS3, PDZRN3, MAMDC2, EPB41L2, MXRA8, COL16A1, MRC2, DCHS1, FBN1, SPARC, CPED1, PTPRG, EMILIN1, EFEMP2, PCDH18, MYH10, STARD13,
C14orf132, EOGT, TEK, FAM13C, ADAMTS2, ITGA8, LTBP1, NID1, TBC1D2B, LDB2, PLPP3, SASH1, FIBIN, TBX4, TCF4, TNS2, FOXF2, VSTM4, ADH1B, DAAM2, RBFOX2, DPYSL2, TMEM47, FERMT2, CLIC4,
ADAMTS7, LRP1, PCOLCE, WNT2, HEG1, TRAK2, LAMA2, ACTA2, SVEP1, HOXB3, GRK5, SH3PXD2A, NDN, PDE5A, ADAMTS1, CALD1, DCN, PRDM6, DLC1, PKD2, OLFML3, ANXA6, PTPN21, CLEC14A, NYNRIN,
ABCA8, ROBO2, CHN1, TSHZ3, SGCD, BMPR2, PDGFRB, LBH, HLX, CCDC50, FRY, COL6A3, PALM2AKAP2, TIMP3, BMP5, LAMB2, KCTD12, RBMS2, PMP22, HCFC2, COL5A3, SEPTIN11, CDO1, PLPPR4, TACC1,
EHD2, MMP2, FILIP1L, SLC12A4, GPC3, FSTL1, CTTNBP2, CSRP1, EDNRB, BACE1, MAP4, TIMP2, CNN3, TSPAN9, A2M, COL13A1, SPON1, SHC3, TNFRSF19, RHOJ, SH3RF3, ZBTB4, COL6A6, MEIS1, LAPTM4A,
SNAI2, PHLDB1, NR2F1, GLT8D2, ATP2B4, ANTXR1, HEYL, NKD1, ERG, COL3A1, SEMA6A, HEPH, ZBTB47, SPARCL1, PLAGL1, IRAG1, NTM, ARMCX2, CCDC102B, MSRB3, ARMCX1, ANGPT1, DACT1, SH3D19, TMEM98,
CLMP, LTBP2, INMT, DKK3, CYBRD1, LIFR, FBLN1, NOTCH4, TAGLN, ECM2, TGFB3, CAVIN1, LUM, COL4A1, MRAS, HGF, CAB39L, SGIP1, SCARF2, CYYR1, SAR1A, NPR2, ZHX3, LDB1, FHL5,
MOXD1, TNS1, COL4A2, OSR1, RPS6KA2, ARMCX4, CCDC8, LMCD1, NHSL1, PHACTR2, PTH1R, GAS6, CD34, HECW2, ACVRL1, WNT5A, STAT2, SSC5D, VEGFD, C1R, JCAD, CSPG4, GDF10, WLS, CACNA1C,
STXBP6, NFIX, EFCC1, NID2, ARHGAP31, SGCG, PRELP, UACA, ABI3BP, RECK, PCDH12, TANC1, RGL1, TMEM119, LPAR1, CTDSP2, PRRX1, ADGRL2, F10, ITIH3, ADARB1, RGS5, SLIT2, FAM114A1, COL6A2,
ANO4, CSDC2, PAMR1, CD93, PCDHGA9, ARAP3, GPSM1, ADAMTS5, PCDH17, NDST1, TTC28, ARHGEF25, LRRC17, TSPAN12, ZNF106, GNB4, TCEAL7, PIEZO2, ASAP3, PLAC9, TMTC1, FAP, LTBP4, FRZB, CTIF,
IL1R1, ARID5B, FHL1, HIC1, RSPO2, FMO2, RAI2, ENG, TCAF1, ROR2, JAM2, FAT4, VPS39, FKBP9, EFS, TWSG1, ADAMTS8, IGSF10, MGP, SPECC1L, THSD1, GRIA1, MAP1A, SGCB, MYL9
